aminergic neurotransmitter loading into synaptic vesicle
Drosophila melanogaster, Gene Ontology annotations

The active transport of aminergic neurotransmitters into a synaptic vesicle. This import is fuelled by an electrochemical gradient across the vesicle membrane, established by the action proton pumps.

Identifier: GO:0015842
Parent terms: is a amine transport; is a neurotransmitter loading into synaptic vesicle
Child terms with annotated genes: dopamine loading into synaptic vesicle (1); tyramine loading into synaptic vesicle (1); octopamine loading into synaptic vesicle (1)
Aspect: biological process
Evidence codes: IBA biological aspect of ancestor; IDA direct assay; IMP mutant phenotype

Genes annotated directly (5):
- bw (brown): involved in, IMP PMID:18931318
- prt (portabella): involved in, IBA
- st (scarlet): involved in, IMP PMID:18931318
- Vmat (Vesicular monoamine transporter): involved in, IDA PMID:15849736; IBA
- w (white): involved in, IMP PMID:18931318
